blepharocheilodontic syndrome 1
Xenopus laevis, Alliance of Genome Resources disease annotations

A blepharocheilodontic syndrome that has material basis in heterozygous mutation in the CDH1 gene on chromosome 16q22.

Identifier: DOID:0080345
Synonyms: BCDS1
Parent terms: is a blepharocheilodontic syndrome
Evidence codes: IEA electronic annotation

Associated genes (2):
- cdh1.L (cadherin 1, type 1 L homeolog): implicated via orthology, IEA based on CDH1 (Hsa)
- cdh1.S (cadherin 1, type 1 S homeolog): implicated via orthology, IEA based on CDH1 (Hsa)
